GO term: signal recognition particle, plasma membrane targeting
Species: Pseudomonas aeruginosa PAO1
Database: Gene Ontology annotations
Description: A complex consisting of a protein and RNA component which binds the signal sequence of some proteins and facilitates their export to or across the plasma membrane.
Identifier: GO:0048501
Parent terms: is a signal recognition particle
Aspect: cellular component
Evidence codes: IEA electronic annotation

Complexes and other annotated entities (2):
- PAO1 signal recognition particle RNA: part of, IEA
- PAO1 Bacterial small signal recognition particle RNA: part of, IEA
